Organism: Homo sapiens
Source: Harmonizome
Statements describing functions of genes distilled from biomedical publications

CYP1A2, CYP2S1, NAT1, NAT2, QTRT1 (heterocyclic)
NFKB1, PARS2, TGFB1 (halofuginone)
ESPL1, PCNT, TGFB2 (passes)
FOXM1, KIT (thiazole)
ATM, DCLRE1A, DCLRE1C (pso2)
BRCA1, BRCA2 (pwc)
ALG2, SEC23A, SEC23B, SEC31A (sec23sec31a)
F3, IL10, KRT18, MAPK14, STAT5B (hepatosplenic)
HTR1D, HTR2C, LGALS3, SREBF1 (p0045)
AICDA, BCL6, MIR155, MIR361, SST, VEGFA (mir361)
CDC42BPA, CDC42BPB, FAM89B, LIMK1 (mrck)
AXL, MIR34A (mir199ab)
BCAS3, HMOX1, SRXN1 (sulphiredoxin)
ABCB1, EGFR (neratinib; A quinoline compound having a cyano group at the 3-position, a 3-chloro-4-(2-pyridylmethoxy)anilino group at the 4-position, a 4-dimethylamino-trans-but-2-enamido group at the 6-position, and an ethoxy group at the 7-position. (Chemical Entities of Biological Interest Ontology, CHEBI_61397))
ARF1, EEF1A2, IQGAP1 (bisphosphate)
BST2, GRK5, MRPL41 (l41)
APP, HESX1, LHX4, SHH, SOX3, TGIF1 (psis)
HMGB1, MLH1 (icls)
CAV3, CNBP, NOS2, PARVB, RAC1 (subsarcolemmal)
GNAS, PHPT1, PTH (php)
DCLRE1C, FOXP3, IL10 (immunodysregulation)
PLAT, PLAU, PLG, PLK4, TP53 (sak)
IL1A, IL1B, NME1 (ndk)
NGF, SEMA3A (nodularis)
ASS1, IL2, LTF (suckling)
APLF, CHFR (pbz)
ADRB2, CYP2D6, IL10, NPPB, OPRM1, S100B (epidural)
BCL9, MIR30C2 (mir30c2)
BACE1, CA1, CA2, CA9, HRH4 (sulfonamide; An amide of a sulfonic acid RS(=O)2NR'2. (Chemical Entities of Biological Interest Ontology, CHEBI_35358))
A2M, MAPT, PPARG, TARDBP, TPH2 (grain)

Collection: GeneRIF Biological Term Annotations
